interleukin-34-mediated signaling pathway
Gallus gallus, Gene Ontology annotations

The series of molecular signals initiated by interleukin-34 binding to its receptor on the surface of a target cell, and ending with the regulation of a downstream cellular process, e.g. transcription.

Identifier: GO:0061514
Parent terms: is a cytokine-mediated signaling pathway
Aspect: biological process
Evidence codes: IEA electronic annotation

Genes annotated directly (1):
- MAPK3 (mitogen-activated protein kinase 3): involved in, IEA
